# unchar-3 iModulon

Organism: Salmonella enterica Typhimurium LT2
Source: iModulonDB, dataset core
Method: independent component analysis of an RNA expression compendium
Expression variance explained: 0.38%

Member genes:
- htgA (STM0010): positive sigma H regulator [Function unknown]
- caiE (STM0069): stimulates carnitine racemase activity of CaiD and CaiB activity [Function unknown]
- araD (STM0101): L-ribulose-5-phosphate 4-epimerase [Carbohydrate transport and metabolism]
- yabJ (STM0106): putative ABC-transport protein [Coenzyme transport and metabolism]
- hofC (STM0142): putative component in type IV pilin biogenesis [Cell motility]
- yafE (STM0259): putative methyltransferase in menaquinone/biotin biosynthesis [Secondary metabolites biosynthesis, transport, and catabolism]
- STM0266: putative cytoplasmic protein [Function unknown]
- STM0307: homology to Shigella VirG protein [Cell motility]
- pepD (STM0316): aminoacyl-histidine dipeptidase (peptidase D) [Amino acid transport and metabolism]
- STM0350: homology to outer membrane efflux protein [Cell wall/membrane/envelope biogenesis]
- phnV (STM0426): 2-aminoethylphosphonate transporter, memrane component [Intracellular trafficking, secretion, and vesicular transport]
- aes (STM0490): acetyl esterase [Lipid transport and metabolism]
- ybbJ (STM0500): putative membrane protein implicated in regulation of membrane protease activity [Post-translational modification, protein turnover,and chaperones]
- sfbC (STM0512): putative binding-protein-dependent transport systems inner membrane component [Inorganic ion transport and metabolism]
- STM0564: putative oxidoreductase [Energy production and conversion]
- STM0573: putative inner membrane protein [Cell wall/membrane/envelope biogenesis]
- STM0574: putative transport protein, PTS system [Carbohydrate transport and metabolism]
- ybdJ (STM0582): putative inner membrane protein [Function unknown]
- ybdK (STM0583): putative cytoplasmic protein [Nucleotide transport and metabolism]
- STM0771: putative ABC-type cobalamin/Fe3+-siderophores transport system, ATPase component [Coenzyme transport and metabolism]
- ybiI (STM0825): putative DnaK suppressor protein [Signal transduction mechanisms]
- ybiO (STM0827): putative transport protein [Cell wall/membrane/envelope biogenesis]
- ybiU (STM0841): putative cytoplasmic protein [Function unknown]
- pflF (STM0843): putative pyruvate formate lyase [Energy production and conversion]
- pflE (STM0844): putative pyruvate formate lyase activating enzyme [Coenzyme transport and metabolism]
- yliH (STM0853): putative cytoplasmic protein [Function unknown]
- STM0952: putative transcriptional regulator, lysR family [Transcription]
- STM1060: putative iron-sulfur protein [Energy production and conversion]
- yccX (STM1083): putative phosphohydrolase [Energy production and conversion]
- pipA (STM1087): Pathogenicity island encoded protein: SPI5 [Amino acid transport and metabolism]
- pipB (STM1088): Pathogenicity island encoded protein: SPI5 [Function unknown]
- STM1129: putative inner membrane protein [Carbohydrate transport and metabolism]
- ycfS (STM1215): putative periplasmic protein [Cell wall/membrane/envelope biogenesis]
- STM1301: putative mutator MutT protein [Replication, recombination and repair]
- katE (STM1318): catalase [Inorganic ion transport and metabolism]
- ssaU (STM1422): secretion system apparatus protein [Intracellular trafficking, secretion, and vesicular transport]
- ydhB (STM1429): putative LysR family transcriptional regulator [Transcription]
- STM1472: putative periplasmic protein [Function unknown]
- ydgC (STM1476): putative inner membrane protein [Function unknown]
- ynfC (STM1501): putative inner membrane lipoprotein [Cell wall/membrane/envelope biogenesis]
- STM1678: putative 2'-hydroxyisoflavone reductase [Carbohydrate transport and metabolism]
- sapD (STM1695): ABC superfamily peptide transport protein [Inorganic ion transport and metabolism]
- sapF (STM1696): ABC superfamily peptide transport protein [Inorganic ion transport and metabolism]
- ycgB (STM1804): putative cytoplasmic protein [Function unknown]
- STM1808: putative cytoplasmic protein [Inorganic ion transport and metabolism]
- yebB (STM1897): putative periplasmic protein [Function unknown]
- STM1934: putative outer membrane lipoprotein [Cell wall/membrane/envelope biogenesis]
- fliR (STM1981): putative flagellar biosynthetic protein [Cell motility]
- pduW (STM2057): propanediol utilization propionate kinase [Coenzyme transport and metabolism]
- pduX (STM2058): propanediol utilization protein [Secondary metabolites biosynthesis, transport, and catabolism]
- baeS (STM2130): sensory kinase in two-component regulatoyr system wtih BaeR [Signal transduction mechanisms]
- yehW (STM2162): putative ABC-type proline/glycine betaine transport system, permease component [Inorganic ion transport and metabolism]
- yehX (STM2163): putative ABC-type proline/glycine betaine transport system, ATPase component [Amino acid transport and metabolism]
- yeiH (STM2202): putative inner membrane protein [Function unknown]
- yejE (STM2218): putative ABC-type dipeptide/oligopeptide/nickel transport systems, permease component [Inorganic ion transport and metabolism]
- yejF (STM2219): putative ATPase component of ABC-type transport system [Inorganic ion transport and metabolism]
- STM2234: putative tail fiber assembly protein [Function unknown]
- STM2287: putative cytoplasmic protein [Post-translational modification, protein turnover,and chaperones]
- hisP (STM2351): histidine and lysine/arginine/ornithine transport protein [Amino acid transport and metabolism]
- flk (STM2371): cell division protein [Cell motility]
- xapR (STM2420): regulator for XapA [Transcription]
- yfeH (STM2425): putative Na+-dependent transporter [Function unknown]
- yfeJ (STM2437): putative GMP synthase [Nucleotide transport and metabolism]
- cysU (STM2443): thiosulfate transport protein [Inorganic ion transport and metabolism]
- tktB (STM2474): transketolase 2 isozyme [Carbohydrate transport and metabolism]
- yfgD (STM2495): putative arsenate reductase [Inorganic ion transport and metabolism]
- STM2509: putative IS3-like transposase [Replication, recombination and repair]
- STM2527: putative polyferredoxin [Energy production and conversion]
- csiE (STM2553): stationary phase inducible protein [Transcription]
- acpS (STM2577): holo-[acyl-carrier-protein] synthase, subunit [Lipid transport and metabolism]
- nadB (STM2641): quinolinate synthetase, B protein [Coenzyme transport and metabolism]
- yfiK (STM2645): putative transport protein [Intracellular trafficking, secretion, and vesicular transport]
- STM2752: putative PTS enzyme III glucitol [Carbohydrate transport and metabolism]
- STM2753: putative dehydrogenase [Function unknown]
- nxiA (STM2783): putative nickel transporter [Inorganic ion transport and metabolism]
- STM2788: tricarboxylic transport protein [Function unknown]
- gabD (STM2791): NADP-dependent succinate-semialdehyde dehydrogenase I [Energy production and conversion]
- gabT (STM2792): 4-aminobutyrate aminotransferase [Coenzyme transport and metabolism]
- nrdE (STM2807): ribonucleoside diphosphate reductase 2, alpha subunit [Nucleotide transport and metabolism]
- nrdF (STM2808): ribonucleoside-diphosphate reductase 2, beta subunit [Nucleotide transport and metabolism]
- sitD (STM2864): fur regulated Salmonella iron transporter [Inorganic ion transport and metabolism]
- fucR (STM2979): positive regulator of the fuc operon [Transcription]
- ygdI (STM2983): putative lipoprotein [Cell wall/membrane/envelope biogenesis]
- stdC (STM3027): putative fimbrial chaparone protein [Cell wall/membrane/envelope biogenesis]
- STM3031: ail and ompX-like protein [Cell wall/membrane/envelope biogenesis]
- STM3036: putative inner membrane protein [Lipid transport and metabolism]
- STM3118: putative acetyl-CoA hydrolase [Energy production and conversion]
- STM3166: putative cation transporter [Inorganic ion transport and metabolism]
- yhbO (STM3269): putative intracellular proteinase [Function unknown]
- STM3350: putative inner membrane protein [Coenzyme transport and metabolism]
- STM3527: putative inner membrane protein
- yhhY (STM3546): putative transferase [Translation, ribosomal structure and biogenesis]
- dppF (STM3626): dipeptide transport protein [Inorganic ion transport and metabolism]
- STM3633: putative bacterial regulatory protein [Transcription]
- yiaL (STM3669): putative cytoplasmic protein [Carbohydrate transport and metabolism]
- STM3737: putative Zn-dependent hydrolase [Function unknown]
- torD (STM3821): cytoplasmic chaperone which interacts with TorA [Post-translational modification, protein turnover,and chaperones]
- yifB (STM3899): putative magnesium chelatase, subunit ChlI [Post-translational modification, protein turnover,and chaperones]
- STM3944: putative inner membrane protein [Function unknown]
- rthB (STM3960): homoserine/homoserine lactone efflux protein [Intracellular trafficking, secretion, and vesicular transport]
- yihR (STM4020): putative aldose-1-epimerase [Carbohydrate transport and metabolism]
- zraP (STM4172): zinc-resistance associated protein [Cell motility]
- qor (STM4245): NADPH dependent quinone oxidoreductase [Energy production and conversion]
- nrfG (STM4282): component of formate-dependent nitrite reductase complex [Post-translational modification, protein turnover,and chaperones]
- adi (STM4296): arginine decarboxylase [Amino acid transport and metabolism]
- blc (STM4339): outer membrane lipoprotein [Cell wall/membrane/envelope biogenesis]
- yjeS (STM4355): putative Fe-S protein [Energy production and conversion]
- ytfE (STM4399): putative cell morphogenesis [Cell cycle control, cell division, chromosome partitioning]
- nrdG (STM4451): anaerobic ribonucleotide reductase activating protein [Energy production and conversion]
- STM4466: putative carbamate kinase [Amino acid transport and metabolism]
- yjiA (STM4530): putative cobalamin synthesis protein [Function unknown]
- STM4552: putative inner membrane protein [Function unknown]
- sthD (STM4592): putative fimbrial subunit [Cell motility]

Category: Uncharacterized
